Huh7 1uMJQ1 12h
Homo sapiens, Enrichr library Enrichr Users Contributed Lists 2020

Set type: gene lists contributed by users
Resource: https://maayanlab.cloud/Enrichr

Up-regulated or higher (91):
- ACBD7 (acyl-CoA binding domain containing 7)
- ANGPTL4 (angiopoietin like 4)
- AP1S2 (adaptor related protein complex 1 subunit sigma 2)
- ARL6IP1 (ARL6 interacting reticulophagy regulator 1)
- ATG2A (autophagy related 2A)
- BAIAP2 (BAR/IMD domain containing adaptor protein 2)
- BMF (Bcl2 modifying factor)
- BNIP3L (BCL2 interacting protein 3 like)
- CALM1 (calmodulin 1)
- CAPN5 (calpain 5)
- CDKN2A (cyclin dependent kinase inhibitor 2A)
- CDKN2B (cyclin dependent kinase inhibitor 2B)
- CDO1 (cysteine dioxygenase type 1)
- CHCHD7 (coiled-coil-helix-coiled-coil-helix domain containing 7)
- CIRBP (cold inducible RNA binding protein)
- CREG1 (cellular repressor of E1A stimulated genes 1)
- CSRNP2 (cysteine and serine rich nuclear protein 2)
- CYP26A1 (cytochrome P450 family 26 subfamily A member 1)
- DCXR (dicarbonyl and L-xylulose reductase)
- DGAT1 (diacylglycerol O-acyltransferase 1)
- DGKQ (diacylglycerol kinase theta)
- EFNB2 (ephrin B2)
- ELOVL4 (ELOVL fatty acid elongase 4)
- FGA (fibrinogen alpha chain)
- FNBP1 (formin binding protein 1)
- FSCN1 (fascin actin-bundling protein 1)
- FUCA1 (alpha-L-fucosidase 1)
- FZD9 (frizzled class receptor 9)
- GADD45B (growth arrest and DNA damage inducible beta)
- GLCE (glucuronic acid epimerase)
- GLS (glutaminase)
- HES6 (hes family bHLH transcription factor 6)
- HOXA5 (homeobox A5)
- IER5 (immediate early response 5)
- ITPR1 (inositol 1,4,5-trisphosphate receptor type 1)
- KCNMB4 (potassium calcium-activated channel subfamily M regulatory beta subunit 4)
- KHDRBS3 (KH RNA binding domain containing, signal transduction associated 3)
- KLF2 (KLF transcription factor 2)
- KLHL7 (kelch like family member 7)
- LEP (leptin)
- LFNG (LFNG O-fucosylpeptide 3-beta-N-acetylglucosaminyltransferase)
- MAP1LC3B (microtubule associated protein 1 light chain 3 beta)
- MAP1LC3B2 (microtubule associated protein 1 light chain 3 beta 2)
- METRNL (meteorin like, glial cell differentiation regulator)
- MKNK2 (MAPK interacting serine/threonine kinase 2)
- MMP11 (matrix metallopeptidase 11)
- MT1X (metallothionein 1X)
- MT2A (metallothionein 2A)
- MXD4 (MAX dimerization protein 4)
- NFKBIZ (NFKB inhibitor zeta)
- NMT2 (N-myristoyltransferase 2)
- NOTCH1 (notch receptor 1)
- NUDT7 (nudix hydrolase 7)
- NXF1 (nuclear RNA export factor 1)
- NXN (nucleoredoxin)
- OAT (ornithine aminotransferase)
- OCEL1 (occludin/ELL domain containing 1)
- PDE6D (phosphodiesterase 6D)
- PDLIM7 (PDZ and LIM domain 7)
- PINK1 (PTEN induced kinase 1)
- PLCD3 (phospholipase C delta 3)
- PLOD2 (procollagen-lysine,2-oxoglutarate 5-dioxygenase 2)
- PNPLA2 (patatin like domain 2, triacylglycerol lipase)
- PNPLA8 (patatin like domain 8, phospholipase A2)
- PODXL (podocalyxin like)
- PPP1R13B (protein phosphatase 1 regulatory subunit 13B)
- RETSAT (retinol saturase)
- RHOB (ras homolog family member B)
- RPS29 (ribosomal protein S29)
- RSPH3 (radial spoke head 3)
- SEMA4F (ssemaphorin 4F)
- SEMA6C (semaphorin 6C)
- SERTAD1 (SERTA domain containing 1)
- SLIT2 (slit guidance ligand 2)
- SMPD1 (sphingomyelin phosphodiesterase 1)
- SYTL2 (synaptotagmin like 2)
- TAX1BP3 (Tax1 binding protein 3)
- TESK2 (testis associated actin remodelling kinase 2)
- TM7SF2 (transmembrane 7 superfamily member 2)
- TMEM107 (transmembrane protein 107)
- TMEM140 (transmembrane protein 140)
- TMEM158 (transmembrane protein 158)
- TOM1L2 (target of myb1 like 2 membrane trafficking protein)
- TRIM36 (tripartite motif containing 36)
- TST (thiosulfate sulfurtransferase)
- TUBB3 (tubulin beta 3 class III)
- TUFT1 (tuftelin 1)
- TXNIP (thioredoxin interacting protein)
- YPEL1 (yippee like 1)
- ZCCHC24 (zinc finger CCHC-type containing 24)
- ZSWIM6 (zinc finger SWIM-type containing 6)

Down-regulated or lower (209):
AADAC, ACOX2, ADH1A, ADH1B, ADH1C, AFM, AKR1D1, ALPK2, ANGPTL3, ANKRD1, ANXA3, AP1M2, ARG1, ARHGEF16, ASB9, ASGR1, ATP2B2, B4GALNT1, BEND3, BRSK1, C8A, CA5A, CASP4, CASP5, CC2D2A,
CCDC106, CCDC86, CCL20, CCND1, CCR6, CDC42EP5, CDH1, CEACAM1, CEACAM5, CEACAM6, CEACAM7, CHST9, CIDEB, CLRN3, COQ3, CPB2, CPN2, CXCL1, CXCL10, CXCL2, CXCL3, CXCL5, CXCL6, CYP26B1, CYP4F3,
DBNDD2, DKK1, DRAM1, DTNA, DUSP5, DUSP6, ENPP2, EPCAM, EPHA1, EPHA2, ETV4, F13B, F7, FERMT1, FST, GABRA2, GABRB1, GAS2, GCNT2, GCNT3, GJA1, GLIPR1, GPAM, GRIA3, GTF3C6,
GUCY2C, HABP2, HMGCS2, HNMT, HP, HPR, HS6ST2, HSD17B2, HSPB8, IL27RA, INHBE, JAG1, KAT2A, KYNU, LAD1, LOX, LOXL4, MAB21L2, MAOA, MAPKAPK3, MBL2, MGST2, MLLT11, MMACHC, MMD,
MPZL2, MRPL11, MYCN, NAGS, NAT8, NAV2, NDRG4, NEU4, NFIC, NINJ2, NME1, NOSTRIN, NR1H4, NT5E, ODAM, PALMD, PAQR9, PARP12, PBX2, PCDHB5, PDE4D, PDGFRA, PDGFRB, PDZK1, PDZK1P1,
PER2, PIK3AP1, PNMA3, PON1, PPARG, PRLR, PROM1, PSG1, PSG3, PSG4, PSG6, PSG7, PSG8, PSG9, RAB17, RAB34, RAI1, RAP1GAP, RCN1, RPL29, RRS1, SAA4, SCARA3, SCGN, SERPINA7,
SFXN4, SGK1, SH3TC1, SLC17A2, SLC22A10, SLC22A25, SLC22A9, SLC25A18, SLC26A3, SLC2A2, SLC38A11, SLC7A1, SLCO1B1, SLCO1B3, SLCO1B7, SLCO2B1, SNCAIP, SOAT2, SPP1, SPRED1, SPRY1, SPRY2, ST6GAL1, STAT4, STC2,
SULT2A1, TARDBP, TFPI, TM4SF1, TM4SF4, TMEM144, TMEM86B, TNFRSF11B, TOMM40L, TRIB3, TRIM47, TRIM8, TRIP6, TRPM6, TSPAN8, TTC39C, TXNDC15, TYRO3, UBD, UGT2B10, UGT2B11, UGT2B15, UGT2B17, UGT2B28, UGT2B4,
UGT2B7, USP46, VANGL2, VAV3, VCAN, ZHX2, ZMYND8, ZNF532, ZNF618
